Endothelial cells, Skin
Mus musculus, singleCellBase

Papers: Hedgehog stimulates hair follicle neogenesis by creating inductive dermis during murine skin wound healing | Single-Cell RNA Sequencing Reveals a Dynamic Stromal Niche That Supports Tumor Growth
Tissue: Skin

Markers, PMID 30464171 (3):
Cdh5 Pecam1 Vwf

Markers, PMID 32433953 (1):
Pecam1
